Organism: Homo sapiens
Source: Enrichr library Jensen COMPARTMENTS
Set type: proteins located in a subcellular compartment
Resource: http://compartments.jensenlab.org/

Genes (24):
18S, BAG6, BMX, CA1, CA2, CA3, CA4, CA5A, CA6, CA7, CA8, EDNRA, EPHA3, GABARAPL1, GABARAPL2, GZMM, LMOD1, LRP4, NT5M, OPRM1, SDCBP, SLBP, SNRPB, TBK1

Gene list: Pyrenoid
